PIP5K1B (Homo sapiens): relations recorded in curated interaction databases

PIP5K1B interacts with APAF1 (BioGRID) [PMID 33961781]; ATF2 (BIND) [PMID 15546613]; BTK (HPRD) [PMID 14614854, 15046600]; E2F1 (BIND) [PMID 11799067]; E2F4 (BIND) [PMID 11799067, 15525513, 15782160]; JUN (BIND) [PMID 15546613]; KIF20A (BioGRID) [PMID 31586073]; LARP7 (BioGRID) [PMID 29845934]; MAPRE2 (BioGRID) [PMID 33961781]; MCRS1 (IntAct) [PMID 17353931]; MECP2 (BIND) [PMID 14633992]; NCOR1 (BIND) [PMID 15729358]; NCOR2 (BIND) [PMID 15729358]; PIAS2 (BIND) [PMID 15580267]; PIP5KL1 (BioGRID/HPRD) [PMID 14701839]; POLR2A (BIND) [PMID 15899964]; RBL2 (BIND) [PMID 15525513]; SMURF1 (BioGRID) [PMID 28581524]; SNAI1 (BioGRID) [PMID 29331416]; SPOP (IntAct/BioGRID) [PMID 17353931]; TAF1 (BIND) [PMID 15899964]; VIRMA (BioGRID) [PMID 29507755].
PIP5K1B is in a complex with DVL1 (CORUM) [PMID 19561074]; PI4K2A (CORUM) [PMID 19561074].